Gene set: translational elongation (GO:0006414)
Species: Caenorhabditis elegans
Database: WormEnrichr library GO Biological Process 2018
Set type: genes annotated to a Gene Ontology biological process

Genes (15):
- K10C3.5 (Elongation factor-like 1;Tr-type G domain-containing protein)
- slfl-5 (Tr-type G domain-containing protein)
- tsfm-1 (Elongation factor Ts, mitochondrial)
- hbs-1 (Tr-type G domain-containing protein)
- Y54E10A.11 (E3 ubiquitin-protein ligase listerin)
- eftu-2 (Tr-type G domain-containing protein)
- tufm-2 (protein-synthesizing GTPase)
- gfm-1 (Elongation factor G, mitochondrial)
- eef-2 (Elongation factor 2)
- cgp-1 (GTP-binding protein cgp-1;GTP_EFTU_D3 domain-containing protein)
- eef-1G (putative elongation factor 1-gamma)
- eef-1A.1 (Elongation factor 1-alpha)
- rack-1 (Small ribosomal subunit protein RACK1)
- tufm-1 (Elongation factor Tu, mitochondrial)
- efsc-1 (Tr-type G domain-containing protein)
